regulation of cell cycle
Candidozyma auris, Gene Ontology annotations

Any process that modulates the rate or extent of progression through the cell cycle.

Identifier: GO:0051726
Synonyms: cell cycle modulation; cell cycle regulation; control of cell cycle progression; modulation of cell cycle progression; regulation of cell cycle progression; regulation of progression through cell cycle
Parent terms: is a regulation of cellular process
Regulates: regulates cell cycle
Child terms with annotated genes: regulation of mitotic cell cycle (56); regulation of cell cycle process (78); negative regulation of cell cycle (48); positive regulation of cell cycle (40); regulation of meiotic cell cycle (14)
Aspect: biological process
Evidence codes: IEA electronic annotation

Genes annotated directly (2):
- DOT1 (histone methyltransferase DOT1): acts upstream of or within, IEA
- B9J08_000560: acts upstream of or within, IEA

Further genes annotated to more specific terms (81):
- B9J08_002544
- B9J08_004162
- B9J08_004346
- B9J08_004578
- B9J08_003453
- B9J08_005013
- B9J08_001348
- ELM1
- MKC1 (mitogen-activated serine/threonine-protein kinase SLT2)
- B9J08_005412
- B9J08_003207
- B9J08_003495
- B9J08_001890
- B9J08_001647
- CNA1
- B9J08_000255
- B9J08_005450
- B9J08_000100
- B9J08_004369
- B9J08_003937
- CJI97_003175
- B9J08_000984
- B9J08_002848
- B9J08_000269
- B9J08_003611
- B9J08_004596
- B9J08_003376
- B9J08_000417
- B9J08_005411
- B9J08_003922
- B9J08_001764
- B9J08_004955
- B9J08_002829
- B9J08_005418
- B9J08_004262
- CJI97_004994
- B9J08_004954
- B9J08_003878
- B9J08_002322
- CJI97_000412
- B9J08_005249
- B9J08_001636
- B9J08_001138
- B9J08_000141
- B9J08_002223
- HRR25 (serine/threonine protein kinase HRR25)
- RHO1 (Rho family GTPase RHO1)
- B9J08_000074
- B9J08_005144
- B9J08_001868
- B9J08_003856
- CJI97_002698
- B9J08_004661
- CJI97_002048
- B9J08_005136
- PDE1 (3',5'-cyclic-nucleotide phosphodiesterase PDE1)
- B9J08_002792
- B9J08_000412
- CJI97_004409
- B9J08_003424
- B9J08_000404
- B9J08_004970
- B9J08_005347
- B9J08_003081
- B9J08_002749
- B9J08_002497
- B9J08_001075
- B9J08_002487
- MEC1 (protein kinase MEC1)
- B9J08_001297
- MEC3 (Mec3p)
- B9J08_001911
- B9J08_001824
- B9J08_003281
- B9J08_004757
- B9J08_003626
- B9J08_004166
- B9J08_003589
- B9J08_005567
- GLC7 (type 1 serine/threonine-protein phosphatase catalytic subunit GLC7)
- B9J08_000510
